# X-linked cleft palate with or without ankyloglossia

Organism: Mus musculus
Source: Alliance of Genome Resources disease annotations
Evidence codes: IEA electronic annotation; TAS traceable author statement

A cleft palate that has material basis in mutation in the TBX22 gene on chromosome Xq21.

Associated genes (1):
- Tbx22 (T-box 22): implicated, TAS (Tbx22<tm1.1Sta>) PMID:19648291 | implicated via orthology, IEA based on TBX22 (Hsa)

Identifier: DOID:0060613
Synonyms: CPX; X-linked cleft palate; X-linked cleft palate and ankyloglossia
Parent terms: is a X-linked monogenic disease; is a cleft palate
